GO term: SMN-Sm protein complex
Species: Candida albicans SC5314
Database: Gene Ontology annotations
Description: A protein complex formed by the association of several methylated Sm proteins with the SMN complex; the latter contains the survival motor neuron (SMN) protein and at least eight additional integral components, including the Gemin2-8 and unrip proteins; additional proteins, including galectin-1 and galectin-3, are also found in the SMN-SM complex. The SMN-Sm complex is involved in spliceosomal snRNP assembly in the cytoplasm.
Identifier: GO:0034719
Parent terms: is a Sm-like protein family complex; part of cytoplasm
Child terms with annotated genes: SMN complex (1)
Aspect: cellular component
Evidence codes: IBA biological aspect of ancestor

Genes annotated directly (3):
- SMX2: part of, IBA
- SMD1: part of, IBA
- SMD3 (mRNA splicing protein): part of, IBA

Further genes annotated to more specific terms (1):
- CAALFM_C601200WA (uncharacterized protein)
